BUD31
Homo sapiens, miEAA, miRTarBase mature

microRNAs (3):
- hsa-miR-26b-5p
- hsa-miR-155-5p
- hsa-miR-218-5p
